Organism: Homo sapiens
Source: Harmonizome dataset GO Biological Process Annotations 2015
Set type: biological process

Genes (107):
SPEG, ZFHX3, MNX1, FHL1, PITX1, MYH6, ANKRD2, STRA6, EVC, TBX1, LAMA2, JPH1, MYMK, SGCZ, SGCE, CD164, SGCB, ITGA11, TCF23, WT1, TAGLN, MSTN, PITX2, MRAS, MYF5,
AEBP1, TEAD4, LARGE1, MKX, SMTN, ETV1, CNTFR, EID2B, CHODL, MAPK12, FXR1, DMD, EGR3, PAX3, MSC, DISP1, COPRS, SGCD, FOXK1, FHL3, ID3, SGCA, CAPN3, VAMP5, MYOD1,
CRYAB, SCN8A, HBEGF, UTRN, CAV3, XBP1, ITGB1BP2, TRIM72, LAMA5, USP2, MYH3, KMT5B, FKTN, TWIST1, KY, MEF2D, CHD2, ACHE, NEB, ITGA7, BASP1, PAXBP1, MEF2C, SRI, EID2,
ALX4, UNC45A, POU6F1, EMD, CENPF, LBX1, POPDC1, TCF12, ASS1, RIPOR2, CAVIN4, FRG1, CACNA1H, MRTFB, UNC45B, CTF1, CXCL10, IFRD1, TCF21, CACNA1S, FGFRL1, FOXO4, SOX6, NKD1, SIRT1,
CHAT, MSX1, FOXL2, COL6A3, IGF1, SGCG, MEF2A

Gene list: muscle structure development
The progression of a muscle structure over time, from its formation to its mature state. Muscle structures are contractile cells, tissues or organs that are found in multicellular organisms. (Gene Ontology, GO_0061061)
Link: http://amigo.geneontology.org/amigo/term/GO:0061061
